Organism: Drosophila melanogaster
Source: Alliance of Genome Resources curated wild-type expression

Genes expressed here (1):
- cv-2 (crossveinless 2): (third instar larval stage, in situ reporter) PMID:10952893

Structure: anterior notopleural bristle
Anterior-most of the two notopleural bristles.
Identifier: FBbt:00004301
Synonyms: aNP
Parent terms: is a notopleural bristle
